# protein localization to lysosome

Organism: Homo sapiens
Source: Harmonizome dataset GO Biological Process Annotations 2015
Set type: biological process

A process in which a protein is transported to, or maintained in, a location within a lysosome. (Gene Ontology, GO_0061462)

Genes (14):
- AP3B1 (adaptor related protein complex 3 subunit beta 1)
- AP3M1 (adaptor related protein complex 3 subunit mu 1)
- GCC2 (GRIP and coiled-coil domain containing 2)
- HGS (hepatocyte growth factor-regulated tyrosine kinase substrate)
- LAMTOR4 (late endosomal/lysosomal adaptor, MAPK and MTOR activator 4)
- LAMTOR5 (late endosomal/lysosomal adaptor, MAPK and MTOR activator 5)
- NAGPA (N-acetylglucosamine-1-phosphodiester alpha-N-acetylglucosaminidase)
- NEDD4 (NEDD4 E3 ubiquitin protein ligase)
- RAB7A (RAB7A, member RAS oncogene family)
- SCARB2 (scavenger receptor class B member 2)
- SH3BP4 (SH3 domain binding protein 4)
- SNX16 (sorting nexin 16)
- SORL1 (sortilin related receptor 1)
- ZFYVE16 (zinc finger FYVE-type containing 16)

Link: http://amigo.geneontology.org/amigo/term/GO:0061462
